# Social Anxiety Disorder

Organism: Homo sapiens
Source: Enrichr library MAGMA Drugs and Diseases
Set type: genes mapped to variants associated with a trait
Resource: https://github.com/nybell/drugsets/tree/main/DATA/GENESETS

Genes (31):
ABCB1 ADM AR ATXN2 BDNF CHRM1 CHRM2 CHRM3 CHRM4 CHRM5 COMT CYP1A2 CYP2D6 CYP3A4 CYP3A5 DRD3 EHMT2 FKBP5 GDNF HTR1A HTR1B HTR2A HTR3B MDGA2 MTOR
P2RX4 REEP5 SLC6A2 SLC6A4 SRP19 TPH1
